Compound: EX229
Species: Homo sapiens
Database: Probes & Drugs

Targets (5):
- KCNK9 (potassium two pore domain channel subfamily K member 9): inhibitor
- PRKAA1 (protein kinase AMP-activated catalytic subunit alpha 1): biochemical pActivity 8.52; cellular pActivity 8.52
- PRKAA2 (protein kinase AMP-activated catalytic subunit alpha 2): cellular pActivity 8.7
- PRKAB1 (protein kinase AMP-activated non-catalytic subunit beta 1): biochemical pActivity 8.52; cellular pActivity 8.52
- PRKAG1 (protein kinase AMP-activated non-catalytic subunit gamma 1): biochemical pActivity 8.52; cellular pActivity 8.52
